# axis elongation

Organism: Drosophila melanogaster
Source: Gene Ontology annotations
Aspect: biological process
Evidence codes: IDA direct assay; IEA electronic annotation; IGI genetic interaction; IMP mutant phenotype

The developmental growth that results in the elongation of a line that defines polarity or symmetry in an anatomical structure.

Genes annotated directly (5):
- Toll-6 (Toll-6): involved in, IGI with Tollo, 18w PMID:25363762; IEA
- 18w (18 wheeler): involved in, IGI with Tollo, 18w PMID:25363762
- Tollo (tollo): involved in, IGI with Toll-6, 18w PMID:25363762; IEA
- baz (bazooka): involved in, IDA PMID:20833361
- Abl (Abl tyrosine kinase): involved in, IMP PMID:22340496

Identifier: GO:0003401
Parent terms: is a developmental growth involved in morphogenesis
